positive regulation of muscle cell apoptotic process (GO:0010661)
Mus musculus, miEAA, GO Annotations indirect mature

microRNAs (3):
mmu-miR-34b-5p, mmu-miR-7b-5p, mmu-miR-425-5p
